# one-carbon metabolic process

Organism: Xenopus tropicalis
Source: Gene Ontology annotations
Aspect: biological process
Evidence codes: IBA biological aspect of ancestor; IEA electronic annotation

The chemical reactions and pathways involving the transfer of one-carbon units in various oxidation states.

Genes annotated directly (3):
- aldh1l1 (aldehyde dehydrogenase 1 family member L1): acts upstream of or within, IEA
- aldh1l2 (aldehyde dehydrogenase 1 family member L2): acts upstream of or within, IEA
- gnmt (glycine N-methyltransferase): involved in, IBA

Further genes annotated to more specific terms (8):
- shmt1 (serine hydroxymethyltransferase 1 (soluble))
- mthfr (methylenetetrahydrofolate reductase (NAD(P)H))
- mthfd2l (methylenetetrahydrofolate dehydrogenase (NADP+ dependent) 2 like)
- mthfd2 (methylenetetrahydrofolate dehydrogenase (NADP+ dependent) 2, methenyltetrahydrofolate cyclohydrolase)
- mthfd1l (methylenetetrahydrofolate dehydrogenase (NADP+ dependent) 1 like)
- shmt2 (serine hydroxymethyltransferase 2 (mitochondrial))
- mthfs (5,10-methenyltetrahydrofolate synthetase (5-formyltetrahydrofolate cyclo-ligase))
- mthfd1 (methylenetetrahydrofolate dehydrogenase (NADP+ dependent) 1, methenyltetrahydrofolate cyclohydrolase, formyltetrahydrofolate synthetase)

Identifier: GO:0006730
Synonyms: one carbon metabolic process; one carbon metabolism; one-carbon metabolism; one-carbon transfer metabolic process; one-carbon transfer metabolism
Parent terms: is a small molecule metabolic process
Child terms with annotated genes: tetrahydrofolate interconversion (8)
